# HP_ABNORMAL_SPINAL_MENINGEAL_MORPHOLOGY

Organism: Homo sapiens
Source: MSigDB 2026.2.Hs, Human Phenotype Ontology

Abnormal spinal meningeal morphology. Any abnormality of the spinal meninges, the system of membranes (dura mater, the arachnoid mater, and the pia mater) which envelops the spinal cord. [https://orcid.org/0000-0002-0736-9199]

Members (26):
ACTA2 EFEMP1 EFEMP2 ELN FBN1 FOXC2 FOXE3 HEY2 LOX MAT2A MFAP5 MYH11 MYLK NF1 NOTCH3 PRKG1 RASA1 RNU5B-1 SMAD2 SMAD3 SMAD4 TGFB2 TGFB3 TGFBR1 TGFBR2
THSD4

Exact source: HP:0010303
